GOBP_TUMOR_NECROSIS_FACTOR_SUPERFAMILY_CYTOKINE_PRODUCTION
Mus musculus, MSigDB 2026.2.Mm, GO biological process

tumor necrosis factor superfamily cytokine production

Exact source: GO:0071706

Members (204):
Nfatc4, Lbp, Oas1d, Cd47, Spon2, App, Fcgr3, Tspo, Il6, Tnfrsf1a, Ephb2, Ilrun, Ptafr, Ccl2, Selenos, Cd84, Arrb2, Gpr18, Adam17, Il18, Mmp8, Elf4, Cd209b, Twist1, Tlr4,
Ager, Oas2, Tbc1d23, Hsf1, Irak3, Il27ra, Oas1h, Il1a, Nlrc3, Cybb, Adam10, Kcnn4, Adipoq, Foxp1, Bpi, Fzd5, Rara, Cd300ld, Tlr1, Ptpn6, Clec4a3, Nod1, Ptger2, Trex1, Cd14,
Camp, Axl, Gpnmb, Abcc8, Mc1r, Clec4a1, Hdac2, Acp5, Myd88, Sirpb1c, Clec4a4, Syk, Cidea, Psen1, Sirpb1b, Pycard, Lep, Cx3cl1, Dhx9, Mif, Ly96, Sphk2, Lrrk2, Card9, Zfp36,
Syt11, Wnt5a, Thbs1, Slamf1, Ccr2, Pomc, Lrrfip2, Il17f, Ccr5, Il17a, Ube2j1, Ptger4, Ccl4, Ripk1, Cd36, Akap8, Cd24a, Jak2, Ccn1, Vsir, Il33, Hspd1, Ptpn11, Csf1r, Tlr5,
Arhgef2, Plcg2, Chrna7, Pten, Ghrl, Fcgr1, Trim30a, Tyrobp, Hspb1, Igf1, Ptprc, Bcl3, Mapkapk2, Gstp2, Ifng, Nr1h4, Il10, Oas1e, Havcr2, Tnfrsf8, Lilra5, Btk, Fadd, Gstp1, Frmd8,
Nod2, Sirt1, Ighe, Adam8, Rad21, Zc3h12a, Rigi, Ptprj, Spn, Cd2, Hmgb1, Nfkbil1, Tlr6, Tlr9, Cd274, Arid5a, Oas3, Ifngr1, Cx3cr1, Sirpb1a, Cyba, Clu, Hdac1, Dicer1, Hdac3,
Cactin, Nrdc, Clec4a2, Oas1f, Ncl, Arg2, Il12b, Ghsr, Il23a, Ptpn22, Oas1a, Mavs, Gstp3, Akap12, Ccl19, Ccl3, Fcgr2b, Ticam1, C1qtnf4, Gdnf, Tirap, Angpt1, Oas1c, Siglech, Tlr2,
Flt3, Foxp3, Ccr7, Twist2, Fxr1, Tnfaip3, Setd4, Sirpa, Zbtb20, Lpl, Stat3, Gas6, C5ar2, Clec7a, Tgfb1, Pik3r1, Tlr3, Trem2, Ripk2, Ltf, Fcer1g, Lgals9, Ifih1, Errfi1, Il4,
Isl1, Selenok, Arfgef2, Sash3
